# PMC10572156__F7

Organism: Homo sapiens
Source: Harmonizome dataset PFOCR Pathway Figure Associations 2024
Set type: pathway
Association: protein-pathway associations extracted from figures in published literature
Measurement: association by literature curation

Beta-Sitosterol Suppresses Lipopolysaccharide-Induced Inflammation and Lipogenesis Disorder in Bovine Mammary Epithelial Cells (Pathway Figure Optical Character Recognition, )

Genes (7):
BAX, CAT, FASN, MTOR, PSMA5, SCD, TNF

Study: PMC10572156
Link: https://pfocr.wikipathways.org/figures/PMC10572156__F7.html
